Organism: Homo sapiens
Source: DSigDB
Evidence: PubChem bioassay activity

Targets (1):
- DRD3 (dopamine receptor D3)

Compound: Fluindione
